Organism: Homo sapiens
Source: ChEA3 tissue library, other lower GI
Content: genes co-expressed with the factor in samples of this tissue

Co-expressed genes (300):
OR1X5P, PRORY, RP11-307E17.9, RP11-501C14.9, RP11-1109M24.13, KMT5C, RP11-700F16.2, TRO, PHB1P5, SPC25, RP13-347D8.1, AC127383.1, KRTAP10-1, OR8G2P, PRR30, RP11-17M15.4, ASS1P4, SYDE1, MRRFP1, RP11-541E12.1, IMP3P1, OR2AH1P, OR5AP2, RP11-283C24.2, HELT,
OR10J2P, EIF4E2P2, RP11-1396O13.22, RP11-567B20.2, RP11-483E23.2, OSBPL9P1, RP11-1134I14.6, OR7E53P, PSMC1P11, RPL7P10, NPM1P45, KRT18P55, CYP2T3P, CH17-39B16.2, CYMP, OR5C1, RPL36AP21, SLC25A6P4, DUXAP3, RP11-1007J8.1, OR7E86P, RP11-47F1.1, UBL5P2, KCNF1, RP11-295B17.6,
IL13, RP11-795H16.2, FGFR3P6, HMGB1P38, SLC6A3, THAP12P3, AC007390.4, OR4D1, CCT8L2, BRIX1P1, KRT19P3, GAPDHP21, SMCP, CABP5, VTI1BP1, AC011742.3, DYNLT3P2, RP11-108B14.4, AC231657.1, AC006328.1, AC012005.2, NF1P6, RP11-3M1.3, AF241726.2, ASB13,
SLC6A6P1, SLC4A1, C11orf91, RP11-822E23.4, KRT9, PGGT1BP2, ARL6IP1P2, RPL36P2, RP11-323A7.1, SAGE1, IMPDH1P6, AC017083.2, HSPE1P14, RP11-443I9.1, GAPDHP75, SLC9A4, SNRPEP6, BCLAF1P1, RPL21P129, CD8B2, RP11-54D18.4, RP11-1348G14.7, RP1-153P14.3, RPL7AP26, RP11-325P15.2,
VCX, RP11-477G18.2, KB-1517D11.2, RP3-521E19.3, AC006987.6, RP11-368J22.2, COPRS, AP000351.3, P2RX6P, RP11-1166P10.7, ELOA3BP, RPL7AP3, RP11-454H13.1, RPL5P32, NPM1P18, AC111155.1, RP11-144C15.2, OR10G7, RP11-180I4.1, KCNE2, AL590762.7, ZNF847P, AP000354.2, FIMP1, PMEL,
PDCD7, RP11-344L21.1, PRAMEF20, AC006195.2, VDAC2P1, AC017081.1, AC017081.3, ENSAP2, GPC2, CYGB, SOX12, RP11-347J14.4, RP11-382M14.1, SLC1A4, ATP5MC1P4, ITFG2, DUSP21, KRTAP5-1, RP11-509M23.1, ANKRD13B, OLFML2B, ATP6V0CP3, ELFN1, CTD-2014N11.1, SP7,
RP5-934G17.6, LL0XNC01-116E7.5, MXD3, CTC-436K13.4, RP3-469D22.1, LINGO1, TAFA3, TROAP, VSTM4, CTAGE12P, HMGB3P7, UROC1, RBBP6, VN1R53P, WFDC1, CIT, RP11-358D17.1, RP11-146E13.5, RAX, TACC3, RPL12P23, CTC-260F20.3, ATP1B2, CAND2, NDUFA5P2,
CMTM3, BIN2P1, ARMC10, RP11-1035H13.3, FOXD4L1, PRKACA, XYLT2, LETM1P2, RP11-213G2.5, H2AC7, LYLDT1, SAMD11, AURKB, TYRO3, RPL21P122, RP4-612B18.1, MDGA1, GTSE1, RP11-468O2.1, HNRNPA1P60, FOXD4L6, PIMREG, ENPP7P11, CTD-2521M24.10, MMD2,
BOK, SDK2, CTD-2587H24.1, RP11-736N17.11, PIP4K2B, BNIP3P33, OAF, GOLGA8VP, TERB2, NOTCH3, CALB2, PKD2L1, INGX, OSBPL5, RP11-681N23.1, MTND4P30, FBXO17, RP11-262D11.2, C4orf36, AC007386.3, RNF151, OASL, HNRNPA1P14, KLHDC8B, SHC2,
KCNMB1, EIF1P1, FRG2KP, CIART, TACC1P1, RP11-346D6.4, KLK14, AC079781.8, MARK4, TGIF2, KRABD3, RPSAP37, PROZ, AC017035.2, SLC67A1-AS, KLF2P4, RP11-185N2.1, WBP1L, PPP1R37, RP11-989E6.13, EFNB3, PLEKHH3, DPRXP4, EIF4BP9, NDRG3,
RUNX1T1, OLFM1, HEYL, PMS2P5, RP11-134F2.7, KHDC1L, RPS3P7, EEF1DP3, RASD1, RPS19, JTB, DBIL5P, COL26A1, HSFY1, GOLGA6L3P, ZAN, RPLP0P2, RGPD4, ZNF554, ARK2C, RTF1, BIRC5, ZNF503, CTD-2036J7.1, ZC4H2,
CDCA5, IP6K2, PMEPA1, RILPL2, C1QTNF5, CRMP1, RPL35AP32, PLXDC1, AC009060.2, XXYLT1, NEIL3, HBQ1, COL6A4P2, CDR2L, PTTG1, RP3-323K23.3, CEND1, AC109829.2, ZBTB7A, RP11-73M18.2, CHCHD10, NCAPH, RASL12, PLK5, DNM1

Transcription factor: GSC (goosecoid homeobox)
